Organism: Mus musculus
Source: Mouse Genome Informatics, Mammalian Phenotype annotations of single-gene genotypes

Genes whose perturbation gives this phenotype (1):
- 4930463O16Rik (RIKEN cDNA 4930463O16 gene): 4930463O16Rik<em1Bmpe>/4930463O16Rik<em1Bmpe> PMID:34277642

Phenotype: increased sperm progressive motility
increase in the ability of sperm to move in a more or less straight line
Identifier: MP:0031427
Synonyms: enhanced sperm progressive motility
Parent terms: is a abnormal sperm progressive motility; is a increased sperm motility
